Gene list: protein-carbohydrate complex
Species: Homo sapiens
Database: Harmonizome dataset COMPARTMENTS Text-mining Protein Localization Evidence Scores
Description: A macromolecular complex containing separate protein and carbohydrate molecules. Separate in this context means not covalently bound to each other. (Gene Ontology, GO_0032992)
Set type: cellular component
Association: protein-cellular component associations from automated text-mining of biomedical literature
Measurement: association by text-mining

Genes (118):
ROBO1, ROBO2, LGALS1, LGALS3, SRGAP2, GLYCAM1, SRGAP3, ROBO3, LGALS7, LGALS14, USP33, SRGAP1, SRMS, ROBO4, APCS, IMPG2, SLC35G5, MBL2, F11, GPC6, FOXJ2, TBX18, EPGN, LCP1, EMB,
PKD1, SCGB2A1, LYZ, CD209, LGALS2, ZP3, ABCB6, SELL, ONECUT1, SCD5, GREM1, KLKB1, ZPBP, SPON1, ARHGEF16, AGPS, SPA17, HBG1, MIR210, ANP32A, CYP4V2, ICAM3, TBX2, LMAN2, MAN1A1,
ALB, MAFB, ARTN, ENGASE, L1CAM, NBPF1, DCLK3, RNASE3, CHI3L1, NKX2-5, GLCE, ANXA3, NRTN, PIKFYVE, TDG, PAEP, MGAT4C, AMY2A, GLG1, SELE, SBDS, MRC1, USE1, GALP, EFNA1,
NPTXR, MAN1B1, DDR2, EED, ERVW-1, PGC, SELP, FCER2, RNASE2, DAND5, TNFRSF11A, SRPX2, CD44, KLRA1P, MUC6, PRKD3, ALAS1, NTN1, TCHH, PNPT1, GPC3, AZU1, HYOU1, B4GALT6, NOS1,
ME3, LGALS4, PKD1P6, S100A6, AGA, CELSR3, CNTNAP1, FOXA2, AFDN, SLC17A5, ADAM10, HOXB2, VHL, CDH2, SEMA3A, HOXA2, MNX1, WT1
